Disease: antiphospholipid syndrome
Species: Rattus norvegicus
Database: Alliance of Genome Resources disease annotations
Description: An autoimmune disease that is characterized by recurrent venous or arterial thrombosis and/or fetal losses associated with characteristic elevated levels of antibodies directed against membrane anionic phospholipids (anticardiolipin).
Identifier: DOID:2988
Synonyms: Anti Phospholipid Antibody Syndrome; Antiphospholipid Antibody Syndrome; antiphospholipid antibody syndromes; anti phospholipid syndrome; APS; Hughes syndrome
Parent terms: is a autoimmune disease of cardiovascular system; is a syndrome
Evidence codes: IEA electronic annotation

Associated genes (13):
- RT1-Db2 (RT1 class II, locus Db2): implicated via orthology, IEA based on HLA-DRB1 (Hsa)
- Cd40lg (CD40 ligand): implicated via orthology, IEA based on CD40LG (Hsa)
- Ccl5 (C-C motif chemokine ligand 5): marker via orthology, IEA based on CCL5 (Hsa)
- Crp (C-reactive protein): implicated via orthology, IEA based on CRP (Hsa)
- Ppbp (pro-platelet basic protein): marker via orthology, IEA based on PPBP (Hsa)
- RT1-Db1 (RT1 class II, locus Db1): implicated via orthology, IEA based on HLA-DRB1 (Hsa)
- Apoh (apolipoprotein H): implicated via orthology, IEA based on APOH (Hsa)
- RT1-Ba (RT1 class II, locus Ba): implicated via orthology, IEA based on HLA-DQA1 (Hsa)
- Proc (protein C, inactivator of coagulation factors Va and VIIIa): implicated via orthology, IEA based on PROC (Hsa)
- Plat (plasminogen activator, tissue type): implicated via orthology, IEA based on PLAT (Hsa)
- Pf4 (platelet factor 4): marker via orthology, IEA based on PF4V1 (Hsa); IEA based on PF4 (Hsa)
- RT1-B (RT1 class II, locus B): implicated via orthology, IEA based on HLA-DQB1 (Hsa)
- RT1-Bb (RT1 class II, locus Bb): implicated via orthology, IEA based on HLA-DQB1 (Hsa)
